Organism: Mus musculus
Source: Alliance of Genome Resources disease annotations
Evidence codes: IEA electronic annotation

Associated genes (1):
- Tsen15 (tRNA splicing endonuclease subunit 15): implicated via orthology, IEA based on TSEN15 (Hsa)

Disease: pontocerebellar hypoplasia type 2F
A pontocerebellar hypoplasia type 2 characterized by progressive microcephaly and variable neurologic signs and symptoms that has material basis in homozygous or compound heterozygous mutation in the TSEN15 gene on chromosome 1q25.3.
Identifier: DOID:0112329
Synonyms: PCH2F
Parent terms: is a autosomal recessive disease; is a pontocerebellar hypoplasia type 2
